Organism: Mus musculus
Source: miEAA, miRTarBase mature

microRNAs (2):
mmu-let-7b-5p, mmu-miR-17-5p

microRNA set: Epb4.1l5
